Organism: Caenorhabditis elegans
Source: Alliance of Genome Resources disease annotations
Evidence codes: IEA electronic annotation

Associated genes (1):
- acdh-12: implicated via orthology, IEA based on ACADVL (Hsa), Acadvl (Mmu)

Disease: very long chain acyl-CoA dehydrogenase deficiency
A lipid metabolism disorder that is characterized by deficiency of the enzyme very long chain acyl-CoA dehydrogenase that results in the inability to convert very long chain fatty acids.
Identifier: DOID:0080155
Synonyms: ACADVL; ACADVLD; ACADVL-RELATED DISORDER; deficiency of very long-chain Acyl-CoA dehydrogenase; very long-chain Acyl Coenzyme A dehydrogenase deficiency; VLCAD-C
Parent terms: is a muscular disease; is a lipid metabolism disorder; is a mitochondrial metabolism disease
